Organism: Homo sapiens
Source: ChEA3 tissue library, endocrine glands
Content: genes co-expressed with the factor in samples of this tissue

Co-expressed genes (300):
GPR157, FAM227A, RAB42, RP11-339B9.1, TMC7, PEAK3, ZFR2, LA16C-431H6.6, KCNB1, AP4S1, TYW5, RP11-229P13.2, GJD2, OPRD1, RP11-473P24.2, TMEM213, PSMG4, LANCL3, NPFFR1, LILRA5, ZBP1, C5AR2, AC005281.1, PTK6, NPM1P18,
GRM3, TSPAN10, TMEM130, ITK, RP3-403A15.5, KCNA7, BTBD7P1, FBXO48, UPB1, KLHL33, ZNF670-ZNF695, RP4-701O16.5, PIWIL2, PRND, SEC14L4, RP11-7D5.2, PDE6A, ABCB9, PHACTR3, PODNL1, GEMIN2, C6orf141, GNRHR2, TMEM239, AP005901.1,
RP11-294O2.1, MTND1P9, CFAP20DC, PAQR7, MTCO2P2, PTCHD1, ZNF382, LLPH, KIRREL3, CADPS, FAM131A, AP2S1, TMPRSS7, METTL2B, DNAJC18, RP11-515E23.1, SLC52A1, CFAP92, AUNIP, IRGM, SERPINA10, TPK1, POU2AF1, RPL21P8, SLC6A4,
SLC35E3, RP11-38O23.4, TCF23, POLR3K, SPATA31C1, MAMDC4, ZNF114, MAS1, MPP4, MLKL, RP11-467J12.4, CA6, DCAF16, AC092933.4, RP11-544A12.5, ALOX15, CARD14, SDR42E1, TFAP4, HSPE1P10, HNRNPA1P54, RP1-228H13.1, RP11-613F7.1, GLIPR1L2, RNF168,
PPIL6, SCLY, CCNB3P1, RTBDN, GOLGA6L1, LDHAL6A, H3P36, RP11-57C19.2, RP4-803A2.1, CD3G, PRSS27, GAPDHP68, TRIM46, ARF1P2, DENND2A, ZDHHC15, CYP51A1P1, RP11-797H7.1, FAM47B, RHBG, RPS4XP17, MTHFD2P2, CTC-543D15.1, DAOA, RP11-307A17.2,
EEF1GP7, FTH1P3, GAPDHP62, EEF1GP3, SCN3B, COX4I1P2, VTI1A, RP11-111F16.2, HSPB2-C11orf52, RPS27P29, SLC29A4, RP11-9D8.1, REXO1L1P, MSH5, SLC7A10, TIGAR, RCSD1, AP003068.18, NDNF, LTO1, ST13P15, HSPB2, PTGES3L, BCL2L14, ZNF713,
SLC11A1, RPS12P26, LRRC28, SPACA9, PNPLA5, PLEKHH2, PSMC6, CTB-134H23.3, ZNF726, METTL16, HHIPL1, NPM1P34, RP5-961K14.2, RASA2, MS4A10, ABHD1, ANKLE1, TSLIG3C, RP5-1000K24.2, LIN52, SH2D3C, ZNF397, ZNF850, CMPK2, REEP6,
RSKR, SGSM1, HRG, DPPA4, MTCYBP18, KCNV1, MRPS17P1, BAIAP2L1, ZNF101, ZNF366, SIRPB2, TMIGD2, ZNF599, LIN7B, CYP2R1, METTL22, STEEP1, ZNF583, PEX16, SMIM11, RPL23AP74, ELOC, NUP42, EFNA5, AC004453.8,
GAPDHP72, SLC30A3, MDGA1, ZNF557, C2orf92, UBE2F-SCLY, AK7, NPC1L1, WNT9B, VWA2, RP11-330L19.2, FRMPD1, LHFPL5, CCT8P1, XKR4, MIR9-1HG, TYRO3, FSD1L, SPP2, HAP1, LRMDA, SPNS2, TAF8, PGM2L1, ZNF26,
CNR2, HMGB1P8, RP11-34P1.1, TCF7L2, CARD8, TCERG1, RPS6KA5, CTD-2542C24.2, ZBTB25, DMBX1, SNCAIP, TUSC3, CNOT9, CPT1C, TIMM10B, CHST5, RP11-804M7.1, ANXA13, ACER3, NDUFB6, IGF2BP1, NANOG, IGHVII-44-3, ADGRF2P, ATP10B,
ZNF551, DENND2C, UNC13C, CFAP263, APOF, APOBEC3D, UIMC1, AC156455.2, LSM11, CMC2, CNKSR3, FOXI3, CACNA1D, ARL11, GCNT2, PHAX, ZNF225, C1orf174, POLR2J4, PAK3, NRN1L, SPATA2L, ZNF766, ACOT13, BLOC1S3,
RP11-333E13.4, CATSPER2, NSRP1, AL354828.2, OLA1P2, MMS22L, BNIP3P28, P2RX4, ZNF619, ADAMTS4, CXCR2, WDR55, DEPDC4, BEND2, AQP6, MGC2752, SHISAL2A, UTP11, THOC5, RIPOR2, GNE, EXOSC2, KB-1980E6.2, BORCS8, HAT1

Transcription factor: ZNF527 (zinc finger protein 527)
